Organism: Mus musculus
Source: miEAA, GO Annotations indirect mature

microRNAs (30):
- mmu-miR-1187
- mmu-miR-1198-5p
- mmu-miR-124-3p
- mmu-miR-146b-5p
- mmu-miR-17-5p
- mmu-miR-24-3p
- mmu-miR-291b-3p
- mmu-miR-297b-3p
- mmu-miR-324-3p
- mmu-miR-329-3p
- mmu-miR-362-3p
- mmu-miR-425-5p
- mmu-miR-466a-3p
- mmu-miR-466a-5p
- mmu-miR-466d-3p
- mmu-miR-466d-5p
- mmu-miR-466e-3p
- mmu-miR-466e-5p
- mmu-miR-466i-3p
- mmu-miR-466i-5p
- mmu-miR-466k
- mmu-miR-466l-5p
- mmu-miR-466p-5p
- mmu-miR-467f
- mmu-miR-467g
- mmu-miR-511-3p
- mmu-miR-669f-3p
- mmu-miR-758-3p
- mmu-miR-9-5p
- mmu-miR-93-5p

microRNA set: cellular response to angiotensin (GO:1904385)
